# WP_PTF1A_RELATED_REGULATORY_PATHWAY

Organism: Mus musculus
Source: MSigDB 2026.2.Mm, WikiPathways

Ptf1a related regulatory pathway

Members (11):
- Kat2b (K(lysine) acetyltransferase 2B)
- Nkx6-1 (NK6 homeobox 1)
- Notch1 (notch 1)
- Prox1 (prospero homeobox 1)
- Fgf10 (fibroblast growth factor 10)
- Pdx1 (pancreatic and duodenal homeobox 1)
- Ptf1a (pancreas specific transcription factor, 1a)
- Rbpjl (recombination signal binding protein for immunoglobulin kappa J region-like)
- Hes1 (hes family bHLH transcription factor 1)
- Rbpj (recombination signal binding protein for immunoglobulin kappa J region)
- Ctnnb1 (catenin beta 1)

Exact source: WP201
